Benign mesothelioma
Homo sapiens, miEAA, MNDR precursor

microRNAs (484):
hsa-mir-298, hsa-mir-658, hsa-mir-610, hsa-mir-628, hsa-mir-1245a, hsa-mir-655, hsa-mir-339, hsa-mir-520e, hsa-mir-105-1, hsa-mir-16-1, hsa-mir-640, hsa-mir-196a-2, hsa-mir-96, hsa-mir-147a, hsa-mir-33b, hsa-mir-429, hsa-mir-922, hsa-mir-505, hsa-mir-424, hsa-mir-146b, hsa-mir-520d, hsa-mir-593, hsa-mir-584, hsa-mir-221, hsa-mir-1293,
hsa-mir-218-1, hsa-mir-181a-1, hsa-mir-1302-2, hsa-mir-23a, hsa-mir-647, hsa-mir-508, hsa-mir-542, hsa-mir-525, hsa-mir-100, hsa-mir-648, hsa-mir-370, hsa-mir-708, hsa-mir-942, hsa-mir-200c, hsa-mir-330, hsa-mir-192, hsa-mir-591, hsa-mir-574, hsa-mir-548d-1, hsa-mir-515-1, hsa-mir-320a, hsa-mir-646, hsa-mir-521-1, hsa-mir-590, hsa-mir-3179-2,
hsa-mir-512-2, hsa-mir-196b, hsa-mir-575, hsa-mir-345, hsa-mir-551a, hsa-mir-187, hsa-mir-516b-1, hsa-mir-3130-1, hsa-mir-521-2, hsa-mir-331, hsa-mir-4257, hsa-mir-450a-1, hsa-mir-302c, hsa-mir-636, hsa-mir-548c, hsa-mir-1302-8, hsa-mir-519b, hsa-mir-526a-2, hsa-mir-660, hsa-mir-550b-2, hsa-mir-449a, hsa-mir-760, hsa-mir-130b, hsa-mir-548a-1, hsa-mir-718,
hsa-mir-1302-4, hsa-mir-329-2, hsa-mir-125b-2, hsa-mir-941-4, hsa-mir-197, hsa-mir-454, hsa-mir-27a, hsa-mir-215, hsa-mir-509-2, hsa-mir-516b-2, hsa-mir-498, hsa-mir-3196, hsa-mir-583, hsa-mir-633, hsa-mir-373, hsa-mir-599, hsa-mir-659, hsa-mir-489, hsa-mir-767, hsa-mir-301b, hsa-mir-320b-1, hsa-mir-1231, hsa-mir-26a-2, hsa-mir-1285-1, hsa-mir-29b-2,
hsa-mir-1285-2, hsa-mir-338, hsa-mir-608, hsa-mir-510, hsa-mir-1299, hsa-mir-501, hsa-mir-1260a, hsa-mir-624, hsa-mir-941-1, hsa-mir-516a-1, hsa-mir-24-1, hsa-mir-153-1, hsa-mir-150, hsa-mir-548a-2, hsa-mir-367, hsa-mir-494, hsa-mir-1179, hsa-mir-431, hsa-mir-153-2, hsa-mir-1245b, hsa-mir-324, hsa-mir-125a, hsa-mir-2355, hsa-mir-135b, hsa-mir-1305,
hsa-mir-30b, hsa-mir-711, hsa-mir-202, hsa-mir-432, hsa-mir-378g, hsa-mir-136, hsa-mir-450b, hsa-mir-377, hsa-mir-30d, hsa-mir-512-1, hsa-mir-517c, hsa-mir-99a, hsa-mir-378h, hsa-mir-642b, hsa-mir-452, hsa-mir-204, hsa-mir-616, hsa-mir-1909, hsa-mir-323a, hsa-mir-140, hsa-mir-27b, hsa-mir-320d-2, hsa-mir-378f, hsa-mir-637, hsa-mir-376a-1,
hsa-mir-135a-1, hsa-mir-1234, hsa-mir-28, hsa-mir-145, hsa-mir-592, hsa-mir-32, hsa-mir-302e, hsa-mir-1296, hsa-mir-101-2, hsa-mir-621, hsa-mir-564, hsa-mir-550a-2, hsa-mir-1302-6, hsa-mir-1301, hsa-mir-188, hsa-mir-661, hsa-mir-874, hsa-mir-1246, hsa-mir-492, hsa-mir-302a, hsa-mir-514a-2, hsa-mir-518c, hsa-mir-455, hsa-mir-138-2, hsa-mir-376a-2,
hsa-mir-885, hsa-mir-181a-2, hsa-mir-1202, hsa-mir-124-1, hsa-mir-1469, hsa-mir-365b, hsa-mir-632, hsa-mir-532, hsa-mir-522, hsa-mir-194-2, hsa-mir-1229, hsa-mir-146a, hsa-mir-378d-2, hsa-mir-766, hsa-mir-612, hsa-mir-4306, hsa-mir-652, hsa-mir-191, hsa-mir-663b, hsa-mir-499b, hsa-mir-509-3, hsa-mir-320c-1, hsa-mir-361, hsa-mir-451a, hsa-mir-1302-7,
hsa-mir-1227, hsa-mir-33a, hsa-mir-127, hsa-mir-382, hsa-mir-3179-1, hsa-mir-513a-1, hsa-mir-346, hsa-mir-141, hsa-mir-410, hsa-mir-363, hsa-mir-513b, hsa-mir-2861, hsa-mir-548d-2, hsa-mir-650, hsa-mir-1233-1, hsa-mir-342, hsa-mir-3151, hsa-mir-381, hsa-mir-371a, hsa-mir-657, hsa-mir-422a, hsa-mir-622, hsa-mir-3186, hsa-mir-29c, hsa-mir-509-1,
hsa-mir-124-2, hsa-mir-550a-3, hsa-mir-423, hsa-mir-550a-1, hsa-mir-1271, hsa-mir-450a-2, hsa-mir-224, hsa-mir-124-3, hsa-mir-596, hsa-mir-369, hsa-mir-520f, hsa-mir-23b, hsa-mir-1-2, hsa-mir-675, hsa-mir-1323, hsa-mir-520a, hsa-mir-138-1, hsa-mir-601, hsa-mir-491, hsa-mir-487b, hsa-mir-147b, hsa-mir-196a-1, hsa-mir-487a, hsa-mir-328, hsa-mir-506,
hsa-mir-518e, hsa-mir-1302-3, hsa-mir-134, hsa-mir-135a-2, hsa-mir-1256, hsa-mir-181d, hsa-mir-1286, hsa-mir-149, hsa-mir-663a, hsa-mir-151b, hsa-mir-642a, hsa-mir-199b, hsa-mir-495, hsa-mir-217, hsa-mir-569, hsa-mir-938, hsa-mir-520h, hsa-mir-638, hsa-mir-92b, hsa-mir-484, hsa-mir-378d-1, hsa-mir-520g, hsa-mir-378e, hsa-mir-154, hsa-mir-208a,
hsa-mir-216b, hsa-mir-1266, hsa-mir-130a, hsa-mir-3130-2, hsa-mir-515-2, hsa-mir-3940, hsa-mir-122, hsa-mir-1-1, hsa-mir-518a-2, hsa-mir-514a-1, hsa-mir-411, hsa-mir-181b-1, hsa-mir-1322, hsa-mir-378b, hsa-mir-128-1, hsa-mir-105-2, hsa-mir-1183, hsa-mir-95, hsa-mir-200b, hsa-mir-630, hsa-mir-1233-2, hsa-mir-98, hsa-mir-103b-1, hsa-mir-503, hsa-mir-340,
hsa-mir-190a, hsa-mir-9-3, hsa-mir-1228, hsa-mir-1181, hsa-mir-490, hsa-mir-379, hsa-let-7a-2, hsa-mir-323b, hsa-mir-16-2, hsa-mir-548a-3, hsa-mir-193b, hsa-mir-9-2, hsa-mir-523, hsa-mir-615, hsa-mir-148a, hsa-mir-944, hsa-mir-15a, hsa-mir-1471, hsa-mir-744, hsa-mir-933, hsa-mir-107, hsa-mir-873, hsa-mir-372, hsa-mir-376b, hsa-mir-629,
hsa-mir-1297, hsa-mir-326, hsa-mir-1249, hsa-mir-194-1, hsa-mir-1827, hsa-mir-26b, hsa-mir-183, hsa-mir-500b, hsa-mir-544b, hsa-mir-301a, hsa-mir-671, hsa-mir-222, hsa-mir-614, hsa-mir-617, hsa-mir-24-2, hsa-mir-300, hsa-mir-362, hsa-mir-557, hsa-mir-93, hsa-mir-513c, hsa-mir-602, hsa-mir-132, hsa-mir-18b, hsa-mir-1273c, hsa-mir-302f,
hsa-mir-199a-1, hsa-mir-449c, hsa-mir-216a, hsa-mir-3163, hsa-mir-518a-1, hsa-mir-1258, hsa-mir-519d, hsa-mir-1275, hsa-mir-218-2, hsa-mir-577, hsa-mir-337, hsa-mir-139, hsa-mir-502, hsa-mir-128-2, hsa-mir-103b-2, hsa-mir-516a-2, hsa-mir-211, hsa-mir-129-2, hsa-mir-518b, hsa-mir-544a, hsa-mir-561, hsa-mir-519a-1, hsa-let-7i, hsa-mir-1302-1, hsa-mir-302d,
hsa-mir-595, hsa-mir-448, hsa-mir-514a-3, hsa-mir-567, hsa-mir-181b-2, hsa-mir-378i, hsa-mir-181c, hsa-mir-2110, hsa-mir-526a-1, hsa-mir-186, hsa-mir-941-3, hsa-mir-376c, hsa-mir-320c-2, hsa-mir-125b-1, hsa-mir-572, hsa-mir-552, hsa-mir-151a, hsa-mir-668, hsa-mir-526b, hsa-mir-433, hsa-mir-212, hsa-mir-539, hsa-mir-320d-1, hsa-mir-384, hsa-mir-378c,
hsa-mir-425, hsa-mir-185, hsa-mir-485, hsa-mir-488, hsa-mir-500a, hsa-mir-517a, hsa-mir-524, hsa-mir-148b, hsa-mir-571, hsa-mir-374a, hsa-mir-374b, hsa-mir-519a-2, hsa-mir-10b, hsa-mir-758, hsa-mir-1915, hsa-mir-335, hsa-mir-208b, hsa-mir-605, hsa-mir-26a-1, hsa-mir-30a, hsa-mir-1207, hsa-mir-329-1, hsa-mir-378a, hsa-mir-519c, hsa-mir-765,
hsa-mir-548b, hsa-mir-15b, hsa-mir-520c, hsa-mir-520b, hsa-mir-99b, hsa-mir-195, hsa-mir-1290, hsa-mir-1303, hsa-mir-325, hsa-mir-155, hsa-mir-449b, hsa-mir-19a, hsa-mir-210, hsa-mir-518f, hsa-mir-507, hsa-mir-570, hsa-mir-603, hsa-mir-550b-1, hsa-mir-299, hsa-mir-142, hsa-mir-504, hsa-mir-9-1, hsa-mir-513a-2, hsa-mir-296, hsa-mir-383,
hsa-mir-133a-2, hsa-mir-133a-1, hsa-mir-1302-5, hsa-mir-3179-3, hsa-mir-320e, hsa-mir-483, hsa-mir-499a, hsa-mir-365a, hsa-mir-190b, hsa-mir-519e, hsa-mir-101-1, hsa-mir-409, hsa-mir-1224, hsa-mir-297, hsa-mir-320b-2, hsa-mir-29b-1, hsa-mir-527, hsa-mir-22, hsa-mir-10a, hsa-mir-493, hsa-mir-3148, hsa-mir-200a, hsa-mir-223, hsa-mir-129-1, hsa-mir-198,
hsa-mir-421, hsa-mir-451b, hsa-mir-302b, hsa-mir-184, hsa-mir-598, hsa-mir-199a-2, hsa-mir-152, hsa-mir-144, hsa-mir-34a
